Depolymerization of the Nuclear Lamina
Homo sapiens, Harmonizome dataset Reactome Pathways 2024

Link: https://reactome.org/PathwayBrowser/#/R-HSA-4419969
Set type: pathway
Association: protein-pathway associations from curated pathways
Measurement: association by literature curation

Genes (15):
- PRKCA (protein kinase C alpha)
- CCNB1 (cyclin B1)
- LMNB1 (lamin B1)
- PRKCB (protein kinase C beta)
- LPIN2 (lipin 2)
- CNEP1R1 (CTD nuclear envelope phosphatase 1 regulatory subunit 1)
- LPIN1 (lipin 1)
- EMD (emerin)
- CTDNEP1 (CTD nuclear envelope phosphatase 1)
- LPIN3 (lipin 3)
- LMNA (lamin A/C)
- CDK1 (cyclin dependent kinase 1)
- TMPO (thymopoietin)
- LEMD3 (LEM domain containing 3)
- LEMD2 (LEM domain nuclear envelope protein 2)
